# pyridoxal 5'-phosphate biosynthetic process

Organism: Aspergillus nidulans FGSC A4
Source: Gene Ontology annotations
Aspect: biological process
Evidence codes: IBA biological aspect of ancestor; IEA electronic annotation

The chemical reactions and pathways resulting in the formation of pyridoxal phosphate, pyridoxal phosphorylated at the hydroxymethyl group of C-5, the active form of vitamin B6.

Genes annotated directly (3):
- ANIA_06141 (putative pyridoxal 5'-phosphate synthase pyroB): involved in, IBA; IEA
- ANIA_10290 (pyridoxamine-phosphate oxidase PDX3): involved in, IBA
- pyroA (pyridoxine biosynthesis protein pyroA): involved in, IBA; IEA

Further genes annotated to more specific terms (1):
ANIA_00270

Identifier: GO:0042823
Synonyms: active vitamin B6 biosynthesis; active vitamin B6 biosynthetic process; pyridoxal phosphate anabolism; pyridoxal phosphate biosynthesis; pyridoxal phosphate formation; pyridoxal phosphate synthesis
Parent terms: is a vitamin B6 biosynthetic process; is a pyridoxal 5'-phosphate metabolic process; is a aldehyde biosynthetic process; is a organophosphate biosynthetic process
Child terms with annotated genes: pyridoxal 5'-phosphate salvage (1)
